# oculoectodermal syndrome

Organism: Rattus norvegicus
Source: Rat Genome Database disease ontology annotations
Evidence codes: ISO sequence orthology

An ectodermal dysplasia characterized by epibulbar dermoids and aplasia cutis congenita that has material basis in somatic mosaic mutation in the KRAS gene on chromosome 12p12.1.

Genes annotated directly (1):
- Kras (KRAS proto-oncogene, GTPase): ISO from OMIM; ISO from ClinVar PMID:12720172; ISO from ClinVar PMID:15696205

Identifier: DOID:0111705
Synonyms: aplasia cutis congenita-epibulbar dermoids syndrome; Aplasia Cutis Congenita with Epibulbar Dermoids; oculoectodermal syndrome, somatic; OES; Toriello-Lacassie-Droste syndrome
Parent terms: is a ectodermal dysplasia; is a dermoid cyst
